microRNA set: SELK
Species: Homo sapiens
Database: miEAA, NPInter mature

microRNAs (4):
- hsa-miR-186-3p
- hsa-miR-5688
- hsa-miR-495-3p
- hsa-miR-371a-3p
